Organism: Homo sapiens
Source: Harmonizome dataset HMDB Metabolites of Enzymes
Set type: metabolite
Association: protein-metabolite associations by manual literature curation
Measurement: association by literature curation

Genes (34):
CPT2, LIPC, MGLL, MOGAT1, APOA5, LIPE, PLB1, PNLIP, PNPLA4, PNPLA3, PNLIPRP1, SLC27A1, CPT1A, LPL, CES1, MTTP, PNLIPRP2, APOE, CETP, APOA4, DGAT2, CD36, MOGAT2, P4HB, DGAT1,
LIPF, APOC3, CPT1B, APOB, CEL, LIPG, APOA1, MOGAT3, LIPA

Gene set: TG(20:0/18:3(6Z,9Z,12Z)/20:4(5Z,8Z,11Z,14Z))
Link: http://www.hmdb.ca/metabolites/HMDB45908
